# hbegf

Organism: Homo sapiens
Source: Harmonizome dataset GeneRIF Biological Term Annotations
Set type: biological term
Association: gene-biological term associations from literature-supported statements describing functions of genes
Measurement: association by literature curation

heparin-binding EGF-like growth factor.  (NCBI Entrez Gene Database, 1839)

Genes (42):
HS6ST2, MAPK3, PIK3CA, NRDC, SRA1, IGF1R, CXCL5, TGFB1, IL13, PDGFB, HS6ST1, TNF, ABL1, IK, CXCL8, ERBB4, AREG, F2RL1, EGF, BCL6, CXCL1, CDX2, MIR1207, KRAS, BTC,
EGFR, ESRRA, PLAU, MAPK1, MMP14, MIR212, GNB1, ADAM10, VEGFC, GSK3A, GNGT1, MIR132, HBEGF, MAPK14, HIF1A, HOXA10, NOS3
